# Eif1a

Organism: Mus musculus
Source: miEAA, miRTarBase mature

microRNAs (2):
mmu-miR-324-3p mmu-miR-9-5p
